Cell type: ULIT_121, allen brain
Species: Homo sapiens
Database: Human Reference Atlas ASCT+B tables
Located in: cerebral cortex
Organ: allen brain
References: Siletti, Kimberly et al. 2022. "Transcriptomic diversity of cell types across the adult human brain." bioRxiv. https://doi.org/10.1101/2022.10.12.511898; https://doi.org/10.1101/2022.10.12.511898

Gene markers (5):
RP4-809F18.1, LAMP5, TTC6, AC011288.2, ANKRD20A11P
